microRNA set: positive regulation of bone mineralization involved in bone maturation (GO:1900159)
Species: Mus musculus
Database: miEAA, GO Annotations indirect mature

microRNAs (52):
- mmu-miR-100-5p
- mmu-miR-105
- mmu-miR-129-5p
- mmu-miR-149-5p
- mmu-miR-150-5p
- mmu-miR-1896
- mmu-miR-1897-5p
- mmu-miR-1983
- mmu-miR-27a-3p
- mmu-miR-291a-3p
- mmu-miR-291a-5p
- mmu-miR-291b-5p
- mmu-miR-294-3p
- mmu-miR-295-3p
- mmu-miR-302a-3p
- mmu-miR-302b-3p
- mmu-miR-302d-3p
- mmu-miR-3064-5p
- mmu-miR-3085-3p
- mmu-miR-3087-3p
- mmu-miR-3098-5p
- mmu-miR-3110-5p
- mmu-miR-324-3p
- mmu-miR-329-3p
- mmu-miR-33-5p
- mmu-miR-3470b
- mmu-miR-3473c
- mmu-miR-3473d
- mmu-miR-362-3p
- mmu-miR-362-5p
- mmu-miR-378b
- mmu-miR-412-3p
- mmu-miR-466d-5p
- mmu-miR-466i-5p
- mmu-miR-466k
- mmu-miR-466l-5p
- mmu-miR-466n-5p
- mmu-miR-490-3p
- mmu-miR-501-5p
- mmu-miR-5125
- mmu-miR-5127
- mmu-miR-541-5p
- mmu-miR-568
- mmu-miR-669d-5p
- mmu-miR-674-5p
- mmu-miR-687
- mmu-miR-703
- mmu-miR-760-3p
- mmu-miR-883a-5p
- mmu-miR-9-5p
- mmu-miR-99a-5p
- mmu-miR-99b-5p
